# cell cleavage variant

Organism: Caenorhabditis elegans
Source: WormBase phenotype annotations

Variations that disrupt stereotypical cleavage patterns (such as cleavage rate, division axes or asymmetric division) compared to control.

Genes whose perturbation gives this phenotype (17):
- emb-28: (allele) WB:WBVar00145382
- pig-1 (Maternal embryonic leucine zipper kinase): (allele) WBPaper00051416
- lat-1 (Latrophilin-like protein 1): (allele) WBPaper00035406
- spd-1 (Protein regulator of cytokinesis 1): (RNAi) WBPaper00031431
- dnj-11 (DnaJ homolog subfamily C member 2): (allele) WBPaper00031670
- ces-2 (Transcription factor ces-2): (allele) WBPaper00031670
- zyg-1 (putative serine/threonine-protein kinase zyg-1): (allele) WB:WBVar00000348
- F43G9.14 (ncRNA): (allele) WBPaper00031670
- let-502 (Rho-associated protein kinase let-502): (allele) WBPaper00004448
- mel-32 (Serine hydroxymethyltransferase): (RNAi) WBPaper00055519
- F43G9.19 (ncRNA): (allele) WBPaper00031670
- ces-1 (C2H2-type domain-containing protein): (allele) WBPaper00031670; (allele) WBPaper00051416
- oma-1 (CCCH-type zinc finger protein oma-1): (RNAi) WBPaper00027320
- arf-1 (ADP-ribosylation factor 1-like 2): (allele) WBPaper00038432
- oma-2 (CCCH-type zinc finger protein oma-2): (RNAi) WBPaper00027320
- par-5 (14-3-3 domain-containing protein;14-3-3-like protein 1): (RNAi) WBPaper00005079
- cnt-2 (Arf-GAP with ANK repeat and PH domain-containing protein cnt-2): (allele) WBPaper00038432

Further genes annotated to more specific terms (9):
- lin-5 (Spindle apparatus protein lin-5)
- mus-101 (BRCT domain-containing protein)
- par-1 (Serine/threonine-protein kinase par-1)
- par-2 (RING-type domain-containing protein)
- pop-1 (Protein pop-1)
- cyk-3 (Ubiquitin carboxyl-terminal hydrolase cyk-3)
- par-4 (Serine/threonine-protein kinase par-4)
- cdc-48.3 (ATPase family protein 2 homolog)
- par-3 (PDZ domain-containing protein;Partitioning defective protein 3)

Identifier: WBPhenotype:0000266
Parent terms: is a cell division variant
Child terms with annotated genes: cell cleavage delayed (2); cell cleavage variant emb (8)
